PCDHA3
Homo sapiens, Harmonizome dataset Pathway Commons Protein-Protein Interactions

protocadherin alpha 3. This gene is a member of the protocadherin alpha gene cluster, one of three related gene clusters tandemly linked on chromosome five that demonstrate an unusual genomic organization similar to that of B-cell and T-cell receptor gene clusters. The alpha gene cluster is composed of 15 cadherin superfamily genes related to the mouse CNR genes and consists of 13 highly similar and 2 more distantly related coding sequences. The tandem array of 15 N-terminal exons, or variable exons, are followed by downstream C-terminal exons, or constant exons, which are shared by all genes in the cluster. The large, uninterrupted N-terminal exons each encode six cadherin ectodomains while the C-terminal exons encode the cytoplasmic domain. These neural cadherin-like cell adhesion proteins are integral plasma membrane proteins that most likely play a critical role in the establishment and function of specific cell-cell connections in the brain. Alternative splicing has been observed and additional variants have been suggested but their full-length nature has yet to be determined. [provided by RefSeq, Jul 2008] (NCBI Entrez Gene Database, 56145)

Link: http://www.ncbi.nlm.nih.gov/gene/56145
Set type: interacting protein
Association: protein-protein associations from low-throughput or high-throughput protein-protein interaction data
Measurement: association by data aggregation

Genes (14):
CRK CSNK2A1 CSNK2A2 CSNK2B CTNND1 CTNND2 EGFR ERBB2 ERBB3 ERBB4 FER FYN PTPN1 SRC
